Influenza A virus (A/Duck/Hong Kong/2986.1/2000(H5N1)): curated Gene Ontology annotations
Source: UniProt-GOA
Evidence codes: IPI physical interaction; ISS sequence or structural similarity

host cell cytoplasm (cellular component, GO:0030430)
- PA (Protein PA-X): located in, ISS

host cell nucleus (cellular component, GO:0042025)
- PA: located in, ISS

protein binding (molecular function, GO:0005515)
- PB2 (Polymerase basic protein 2): enables, IPI with UniProtKB:P0C5U5 PMID:17967456
- PB1 (Protein PB1-F2): enables, IPI with UniProtKB:Q8QPG7 PMID:17967456
